Organism: Homo sapiens
Source: Gene Ontology annotations
Aspect: biological process
Evidence codes: IDA direct assay; IEA electronic annotation; IMP mutant phenotype

Genes annotated directly (4):
- NFKB1 (nuclear factor kappa B subunit 1): involved in, IMP (occurs in aortic smooth muscle cell) PMID:22357537
- PRKCD (protein kinase C delta): involved in, IDA PMID:18285462
- RELA (RELA proto-oncogene, NF-kB subunit): involved in, IMP (occurs in aortic smooth muscle cell) PMID:22357537
- SLC30A10 (solute carrier family 30 member 10): involved in, IDA PMID:22427991

Genes annotated directly: involved in, IEA (11):
CDC6, CYBA, DDR2, FAT1, INHBA, MAP3K7, NFE2L2, NONO, NPPA, PRKD1, PTPN1

Further genes annotated to more specific terms (16):
- PLA2G2A (phospholipase A2 group IIA)
- AGTR1 (angiotensin II receptor type 1)
- AHCYL1 (adenosylhomocysteinase like 1)
- AGTR2 (angiotensin II receptor type 2)
- ACE (angiotensin I converting enzyme)
- AGTRAP (angiotensin II receptor associated protein)
- AGT (angiotensinogen)
- CA2 (carbonic anhydrase 2)
- SRC (SRC proto-oncogene, non-receptor tyrosine kinase)
- MIR143 (microRNA 143)
- CAV1 (caveolin 1)
- CAMK2A (calcium/calmodulin dependent protein kinase II alpha)
- MAS1 (MAS1 proto-oncogene, G protein-coupled receptor)
- MIR145 (microRNA 145)
- SLC26A6 (solute carrier family 26 member 6)
- ACTN2 (actinin alpha 2)

GO term: cellular response to angiotensin
Any process that results in a change in state or activity of a cell (in terms of movement, secretion, enzyme production, gene expression, etc.) as a result of an angiotensin stimulus. Angiotensin is any of three physiologically active peptides (angiotensin II, III, or IV) processed from angiotensinogen.
Identifier: GO:1904385
Parent terms: is a cellular response to peptide hormone stimulus; is a response to angiotensin
Child terms with annotated genes: angiotensin-activated signaling pathway (16)
